Organism: Candida albicans SC5314
Source: Gene Ontology annotations
Aspect: biological process
Evidence codes: IEA electronic annotation

Genes annotated directly (1):
- ZRC1: acts upstream of or within, IEA

GO term: zinc ion import into endoplasmic reticulum
The directed import of zinc(2+) from the cytosol, across the endoplasmic reticulum membrane, into the endoplasmic reticulum.
Identifier: GO:0140209
Synonyms: zinc ion import across endoplasmic reticulum; zinc ion import into ER; zinc(2+) import across endoplasmic reticulum; zinc(2+) import into endoplasmic reticulum
Parent terms: is a cytosol to endoplasmic reticulum transport; is a zinc ion import into organelle
